GO term: phenylethanolamine N-methyltransferase activity
Species: Sus scrofa
Database: Gene Ontology annotations
Description: Catalysis of the reaction: S-adenosyl-L-methionine + phenylethanolamine = S-adenosyl-L-homocysteine + N-methylphenylethanolamine.
Identifier: GO:0004603
Parent terms: is a N-methyltransferase activity; is a S-adenosylmethionine-dependent methyltransferase activity
Aspect: molecular function
Evidence codes: IBA biological aspect of ancestor; IEA electronic annotation; ISS sequence or structural similarity

Genes annotated directly (1):
- PNMT (phenylethanolamine N-methyltransferase): enables, IEA; ISS; IBA
